Disease: cannabis abuse
Species: Xenopus tropicalis
Database: Alliance of Genome Resources disease annotations
Description: A substance abuse that involves the recurring use of cannabis despite negative consequences.
Identifier: DOID:9505
Synonyms: cannabis related disorder; cannabis use disorder; hashish abuse; marihuana abuse; marijuana abuse
Parent terms: is a substance abuse
Evidence codes: IEA electronic annotation

Associated genes (14):
- gria2 (glutamate receptor, ionotropic, AMPA 2): implicated via orthology, IEA based on Gria2 (Rno)
- LOC100135405 (uncharacterized LOC100135405): implicated via orthology, IEA based on COMT (Hsa)
- cnr1 (cannabinoid receptor 1 (brain)): implicated via orthology, IEA based on Cnr1 (Rno)
- ngf (nerve growth factor): marker via orthology, IEA based on NGF (Hsa)
- nrg1 (neuregulin 1): marker via orthology, IEA based on NRG1 (Hsa)
- bdnf (brain-derived neurotrophic factor): marker via orthology, IEA based on Bdnf (Rno)
- ntrk2 (neurotrophic receptor tyrosine kinase 2): marker via orthology, IEA based on Ntrk2 (Rno)
- comt.2 (catechol-O-methyltransferase gene 2): implicated via orthology, IEA based on COMT (Hsa)
- drd4 (dopamine receptor D4): implicated via orthology, IEA based on DRD4 (Hsa)
- bche (butyrylcholinesterase): marker via orthology, IEA based on BCHE (Hsa)
- comt (catechol-O-methyltransferase): implicated via orthology, IEA based on COMT (Hsa)
- LOC100494295 (cholinesterase): marker via orthology, IEA based on BCHE (Hsa)
- grin2b (glutamate receptor, ionotropic, N-methyl D-aspartate 2B): implicated via orthology, IEA based on Grin2b (Rno)
- trpv1 (transient receptor potential cation channel, subfamily V, member 1): implicated via orthology, IEA based on TRPV1 (Hsa)
